postsynaptic signal transduction
Bos taurus, Gene Ontology annotations

Signal transduction in which the initial step occurs in a postsynapse.

Identifier: GO:0098926
Synonyms: postsynaptic signaling pathway
Parent terms: is a signal transduction; part of synaptic signaling
Child terms with annotated genes: acetylcholine receptor signaling pathway (31); postsynapse to nucleus signaling pathway (3)
Aspect: biological process
Evidence codes: IEA electronic annotation

Genes annotated directly (1):
- ARRB2 (arrestin beta 2): involved in, IEA

Further genes annotated to more specific terms (34):
RGS10, CHRND, OPRM1, LYNX1, CHRNA4, CHRNA9, G3MZX4, CDK5R1, GNA11, CHRM3, HRH4, RELA, GRK2, CHRM4, PRR7, CHRNA1, CHRM5, CHRNB3, CHRNB4, PRKCB, CHRNA2, CHRNA6, CHRNE, A0AAA9S9T4, CHRNA3,
CHRNB1, CHRNG, KPNA1, HRH3, CHRM1, CHRM2, LY6H, CHRNB2, CHRNA5
